Organism: Mus musculus
Source: miEAA, TransmiR Transcription factors precursor

microRNAs (28):
mmu-mir-497b, mmu-mir-324, mmu-mir-290b, mmu-mir-760, mmu-mir-292b, mmu-mir-450a-2, mmu-mir-101c, mmu-mir-450b, mmu-mir-542, mmu-mir-219a-1, mmu-mir-292a, mmu-mir-25, mmu-mir-106b, mmu-mir-6965, mmu-mir-295, mmu-mir-291a, mmu-mir-6991, mmu-mir-3074-2, mmu-mir-6992, mmu-mir-207, mmu-mir-291b, mmu-mir-450a-1, mmu-mir-219c, mmu-mir-293, mmu-mir-5620,
mmu-mir-294, mmu-mir-6236, mmu-mir-93

microRNA set: Dgcr8
